# BATF

Organism: Homo sapiens
Source: Harmonizome dataset Pathway Commons Protein-Protein Interactions
Set type: interacting protein
Association: protein-protein associations from low-throughput or high-throughput protein-protein interaction data
Measurement: association by data aggregation

basic leucine zipper transcription factor, ATF-like. The protein encoded by this gene is a nuclear basic leucine zipper protein that belongs to the AP-1/ATF superfamily of transcription factors. The leucine zipper of this protein mediates dimerization with members of the Jun family of proteins. This protein is thought to be a negative regulator of AP-1/ATF transcriptional events. [provided by RefSeq, Jul 2008] (NCBI Entrez Gene Database, 10538)

Genes (25):
CEBPA, BATF3, KDM1A, DBP, JUNB, ATF2, CREB5, CEBPE, JUN, CEBPB, ATF3, TEF, CEBPG, FOS, CEBPD, NFIL3, IFI35, DDIT3, HLF, SNAPC5, IRF4, JUND, ATF4, EPAS1, ATF5

Link: http://www.ncbi.nlm.nih.gov/gene/10538
